HEPG2
Homo sapiens, Harmonizome dataset DepMap CRISPR Gene Dependency

Link: https://depmap.org/portal/cell_line/ACH-000739
Set type: cell line
Association: gene-cell line associations by sensitivity of cell line to gene knockdown
Measurement: relative cell proliferation

Genes (461):
INSIG2, PEG10, MYH10, GJB1, ONECUT1, A1CF, SLC4A2, SCN2A, OR2Z1, ZDHHC5, NR5A1, GOLGA7, ARID3A, ADIPOR1, TRIM71, CTBP1, SCAPER, RHOB, ARHGAP17, GRIN2A, SALL1, ULBP1, RBM46, OXLD1, ARHGAP1,
PCDHA11, FOXA2, NTM, P2RX7, WSB1, MTMR9, SLC25A52, BRD9, HNF1A, NPAS1, SPATA25, ROCK2, MLXIPL, TDP1, ABHD16A, ARMH3, IRS1, GALNT18, ABHD17B, HRG, GATAD2B, CRMP1, HNF4A, KIF13B, LSP1,
PHF3, GSG1L, SLC25A13, FGF11, IFT54, WDR27, AGAP1, FKBP8, FARP1, JCAD, SLC39A9, CCDC142, TMC5, DDX17, SLC25A2, PRM2, TEKT5, RCE1, HRH2, CSTF2, UMOD, HM13, HHEX, MAS1, CGREF1,
HLA-F, SMIM1, FBXO28, OR10P1, RRAD, MAPK3, CFAP58, USP32, SLC15A2, ZFPM1, FAM228A, ZEB1, PRR12, SGMS1, LDAF1, PRR29, CABIN1, MAPRE2, LATS2, BFAR, PAPSS1, C18orf63, DNAJA2, ABAT, BORCS7,
RNASE3, UGT8, EIF2AK4, ZNF510, NLRP13, TCF7L2, FOXC1, NRAS, PLAGL2, DNAJC13, BRAF, PDE8B, OGFR, CSF1R, KATNA1, ABCC8, SPOP, TEX11, KPNA7, CCDC69, SPATA33, ZP2, FBXW4, IL20RA, REXO4,
HDHD3, MAP2K2, MSI2, RAF1, CALHM3, C6orf136, CA10, SH2B1, UBE2O, RHBDD1, TERB2, UBQLN1, CCDC134, SULT1A1, CCNT2, MSS51, TUSC3, ATP2B1, CABLES2, ZNF771, IL27, CA4, C2, AGBL5, DUSP22,
ZFP57, CEBPB, MUCL3, PTGR1, MARVELD3, CCNJ, ARL8B, SLAMF9, TMEM239, PTP4A1, NTAN1, SNTB2, WDR20, COX8A, SAXO1, AGBL1, FAM13B, MFF, ZNF512, GOLGA7B, TAAR8, MTMR6, ANO5, ICMT, COX4I2,
FSCN1, TJP3, PRSS50, TMEM184B, ACSM2A, PDZD7, HOXC9, CEBPA, DPPA2, MYL6, RETN, SPIC, FOXS1, SLC48A1, SUMO3, COLGALT2, OVOL2, HPF1, OR14J1, LGSN, PIGX, KIF3C, CRAMP1, NMNAT3, PER2,
ZNF414, ASNS, ZNF469, MMP19, SLX4, RNF10, NKTR, TMEM208, CDK2AP1, RNASE9, PRKAA2, RALGPS2, NOXA1, CCNA1, OR10T2, MAPK1, BAZ1B, RBM5, BRSK2, ACSM6, CEP20, PEBP1, KLK9, STAT5A, CCR6,
NIT1, DAB1, PET100, CLPP, ATXN2, MICOS13, CFAP263, CALN1, CCDC180, HNRNPR, AGPAT1, NBEAL2, TNFRSF14, APEX2, KCTD19, SP2, NGFR, MYBPH, LY9, RIPOR3, XKR7, USP19, CCAR2, OR2L3, IQCB1,
PNLIPRP1, VENTX, IGSF3, NEIL1, APBB1IP, PPP1R1C, KRT78, TMEM63C, TLK1, CCDC87, CTBP2, TMPRSS7, KBTBD12, TTC17, SLX9, POTEF, KLHL7, TPGS1, GAREM2, CNBP, EDEM2, SUSD3, SBSN, BRIP1, MARCHF6,
SETD1B, MRGPRX1, SERPINH1, TC2N, PAXIP1, RNF103, MYL2, CSDC2, SLC38A7, CYB5R5, FAM180A, LAP3, ESPNL, PDK2, HOXB1, UBE2Z, MCRIP1, CALR, CPPED1, KCTD4, EPB41L2, RNFT2, ARHGEF40, KDM6B, INSR,
PROKR1, SHOC2, GRINA, POFUT1, DNAAF4, SCP2, REM1, KCTD2, ITGB4, OR13F1, TUBB3, GALNT3, DERL2, NECTIN2, DNAH3, SLC25A28, NEURL2, PRODH, JMY, SFMBT2, CSPG5, FAM20C, GPR148, C16orf95, CD5L,
C6orf141, CRX, BMPR1A, GJD4, MCCC1, ZKSCAN2, PKNOX1, TIPE3, AK8, ASF1A, TRERF1, VEZF1, SCAF8, ANKRD45, OR6K3, SSBP2, BRAP, ZRANB2, EVA1A, SNX2, DDX31, NCR3, PCGF1, CIDEA, FSCN3,
DAPK3, SEC62, SIAH3, FAM13C, SLC38A2, PLEKHA4, MCM8, PPTC7, CHCHD5, TMEM62, ARGFX, PRR23B, VPS26A, KCNS3, CD300LB, VPS39, COX15, SEMA3F, TAFA2, TLR4, RABL2A, CBLL1, NDUFV2, HIBCH, BTRC,
SRD5A3, ADARB1, SMARCD1, ZNF485, PLCE1, GATAD2A, HECTD1, FBXO22, LRFN1, DRC1, GLI2, MME, ARHGEF33, LRIG1, DENND2C, DHCR7, MYO1B, CTNNAL1, GTSF1, AMMECR1L, GFOD2, GPR179, CYBC1, PAX2, ANTXRL,
GBP4, ERCC4, FAM117A, DUSP13B, FABP4, GALNT14, TMEM247, PAFAH2, NDUFB2, PRRC2A, STK25, CCR3, NEXMIF, MTSS2, PITPNM3, DOCK3, CENPF, HOMER3, ADA, DOCK11, DEF8, SPOCK1, RING1, UXS1, DGLUCY,
SFR1, TK1, ZNF174, DUOX2, NDUFS3, N4BP3, LATS1, SLC2A12, PMFBP1, SYNCRIP, VCF2, OR10C1, B3GNT2, FTCD, SYT3, DNM3, MATR3, ZNF141, GFY, LOC391003, KRT31, NECAB3, ZBED8L, THEMIS2, RXRG,
CPT1A, SLC71A1, DNAH7, PNMT, SLC25A33, ZNF467, NDUFB5, CFAP70, KBTBD2, DEPDC1, RRH
